Organism: Danio rerio
Source: Alliance of Genome Resources disease annotations
Evidence codes: IEA electronic annotation

Associated genes (2):
- rps26 (ribosomal protein S26): implicated via orthology, IEA based on RPS26 (Hsa)
- rps26l (ribosomal protein S26, like): implicated via orthology, IEA based on RPS26 (Hsa)

Disease: Diamond-Blackfan anemia 10
A Diamond-Blackfan anemia that has material basis in heterozygous mutation in the RPS26 gene on chromosome 12q13.2.
Identifier: DOID:0111888
Synonyms: DBA10; RPS26-RELATED CONDITION; RPS26-related Diamond-Blackfan anemia
Parent terms: is a autosomal dominant disease; is a Diamond-Blackfan anemia
